Organism: Homo sapiens
Source: GenCC gene-disease validity submissions

Genes (1):
- VAPB (VAMP associated protein B and C): definitive (autosomal dominant, ClinGen) PMID:15372378 PMID:16729899; strong (autosomal dominant, Genomics England PanelApp); strong (autosomal dominant, Labcorp Genetics (formerly Invitae)) PMID:15372378 PMID:16729899

Disease: amyotrophic lateral sclerosis type 8
Identifier: MONDO:0012077
